Sexually molested as a child 20490
Homo sapiens, Enrichr library UK Biobank GWAS v1

Set type: genes mapped to variants associated with a trait
Resource: https://www.ukbiobank.ac.uk/tag/gwas/

Genes (19):
ADCY1 CBLN4 CDCP1 CDH9 ETS1 GRID2 GUCY1A2 ICAM3 MLN MRPL39 PCDH19 PDE1A PSG6 PYGL RERE RPS24 TRPS1 UACA ZNF322
